Pathway: prostate cancer pathway
Species: Rattus norvegicus
Database: Rat Genome Database Pathway Ontology annotations
Description: Prostate cancer is a frequent form of cancer in men over the age of fifty. It is usually asymptomatic but when in an advanced stage, it may spread to other parts of the body, causing symptoms others than those sometimes observed. Several susceptibility as well as defective genes have been identified.
Identifier: PW:0000609
Synonyms: familial prostate cancer pathway; hereditary prostate cancer pathway; malignant tumor of the prostate pathway; prostatic cancer pathway
Parent terms: is a urogenital cancer pathway
Evidence codes: IEA electronic annotation; ISO sequence orthology

Genes annotated directly (6):
- Ncor2 (nuclear receptor co-repressor 2): ISO PMID:23759327
- Ncoa2 (nuclear receptor coactivator 2): ISO PMID:23759327
- Pten (phosphatase and tensin homolog): IEA from KEGG; ISO PMID:18008377; ISO PMID:23759327
- Pik3ca (phosphatidylinositol-4,5-bisphosphate 3-kinase, catalytic subunit alpha): IEA from KEGG; ISO PMID:23759327
- Tp53 (tumor protein p53): IEA from KEGG; ISO PMID:23759327
- Ar (androgen receptor): IEA from KEGG; ISO PMID:18008377; ISO PMID:23759327

Genes annotated directly: IEA from KEGG (80):
- Akt1 (AKT serine/threonine kinase 1)
- Akt2 (AKT serine/threonine kinase 2)
- Akt3 (AKT serine/threonine kinase 3)
- Atf4 (activating transcription factor 4)
- Bad (BCL2-associated agonist of cell death)
- Bcl2 (BCL2, apoptosis regulator)
- Braf (B-Raf proto-oncogene, serine/threonine kinase)
- Casp9 (caspase 9)
- Ccnd1 (cyclin D1)
- Ccne1 (cyclin E1)
- Ccne2 (cyclin E2)
- Cdk2 (cyclin dependent kinase 2)
- Cdkn1a (cyclin-dependent kinase inhibitor 1A)
- Cdkn1b (cyclin-dependent kinase inhibitor 1B)
- Chuk (component of inhibitor of nuclear factor kappa B kinase complex)
- Creb1 (cAMP responsive element binding protein 1)
- Creb3l1 (cAMP responsive element binding protein 3-like 1)
- Creb3l2 (cAMP responsive element binding protein 3-like 2)
- Creb3l3 (cAMP responsive element binding protein 3-like 3)
- Creb3l4 (cAMP responsive element binding protein 3-like 4)
- Crebbp (CREB binding lysine acetyltransferase)
- Ctnnb1 (catenin beta 1)
- E2f1 (E2F transcription factor 1)
- E2f3 (E2F transcription factor 3)
- Egf (epidermal growth factor)
- Egfr (epidermal growth factor receptor)
- Ep300 (EP300 lysine acetyltransferase)
- Erbb2 (erb-b2 receptor tyrosine kinase 2)
- Fgfr1 (Fibroblast growth factor receptor 1)
- Fgfr2 (fibroblast growth factor receptor 2)
- Foxo1 (forkhead box O1)
- Grb2 (growth factor receptor bound protein 2)
- Gsk3b (glycogen synthase kinase 3 beta)
- Gstp1 (glutathione S-transferase pi 1)
- Hras (HRas proto-oncogene, GTPase)
- Hsp90aa1 (heat shock protein 90 alpha family class A member 1)
- Hsp90ab1 (heat shock protein 90 alpha family class B member 1)
- Hsp90b1 (heat shock protein 90 beta family member 1)
- Igf1 (insulin-like growth factor 1)
- Igf1r (insulin-like growth factor 1 receptor)
- Ikbkb (inhibitor of nuclear factor kappa B kinase subunit beta)
- Ikbkg (inhibitor of nuclear factor kappa B kinase regulatory subunit gamma)
- Ins1 (insulin 1)
- Ins2 (insulin 2)
- Insrr (insulin receptor-related receptor)
- Kras (KRAS proto-oncogene, GTPase)
- Lef1 (lymphoid enhancer binding factor 1)
- Map2k1 (mitogen activated protein kinase kinase 1)
- Map2k2 (mitogen activated protein kinase kinase 2)
- Mapk1 (mitogen activated protein kinase 1)
- Mapk3 (mitogen activated protein kinase 3)
- Mdm2 (MDM2 proto-oncogene)
- Mtor (mechanistic target of rapamycin kinase)
- Nfkb1 (nuclear factor kappa B subunit 1)
- Nfkbia (NFKB inhibitor alpha)
- Nkx3-1 (NK3 homeobox 1)
- Nras (NRAS proto-oncogene, GTPase)
- Pdgfa (platelet derived growth factor subunit A)
- Pdgfb (platelet derived growth factor subunit B)
- Pdgfc (platelet derived growth factor C)
- Pdgfd (platelet derived growth factor D)
- Pdgfra (platelet derived growth factor receptor alpha)
- Pdgfrb (platelet derived growth factor receptor beta)
- Pdpk1 (3-phosphoinositide dependent protein kinase-1)
- Pik3cb (phosphatidylinositol-4,5-bisphosphate 3-kinase, catalytic subunit beta)
- Pik3cd (phosphatidylinositol-4,5-bisphosphate 3-kinase, catalytic subunit delta)
- Pik3r1 (phosphoinositide-3-kinase regulatory subunit 1)
- Pik3r2 (phosphoinositide-3-kinase regulatory subunit 2)
- Pik3r3 (phosphoinositide-3-kinase regulatory subunit 3)
- Pik3r5 (phosphoinositide-3-kinase, regulatory subunit 5)
- Raf1 (Raf-1 proto-oncogene, serine/threonine kinase)
- Rb1 (RB transcriptional corepressor 1)
- Rela (RELA proto-oncogene, NF-kB subunit)
- Sos1 (SOS Ras/Rac guanine nucleotide exchange factor 1)
- Sos2 (SOS Ras/Rho guanine nucleotide exchange factor 2)
- Srd5a2 (steroid 5 alpha-reductase 2)
- Tcf3 (transcription factor 3)
- Tcf7 (transcription factor 7)
- Tcf7l2 (transcription factor 7 like 2)
- Tgfa (transforming growth factor alpha)
